Compound: indomethacin
Species: Homo sapiens
Database: DSigDB
Evidence: PubChem bioassay activity

Targets (5):
- ABCB1 (ATP binding cassette subfamily B member 1)
- CYP1A2 (cytochrome P450 family 1 subfamily A member 2)
- HPGD (15-hydroxyprostaglandin dehydrogenase)
- PPARG (peroxisome proliferator activated receptor gamma): Potency 1.9613 uM; Ratio Potency (uM) 2.75357 uM; Potency 2.7536 uM; Ratio Potency (uM) 3.62421 uM
- SLC6A3 (solute carrier family 6 member 3)
